abnormal submandibular gland morphology
Mus musculus, Mouse Genome Informatics, Mammalian Phenotype annotations of single-gene genotypes

any structural anomaly of either of the large major salivary glands situated beneath the mandible

Identifier: MP:0003793
Synonyms: abnormal maxillary gland morphology; abnormal submaxillary gland morphology
Parent terms: is a abnormal major salivary gland morphology
Child terms with annotated genes: decreased submandibular gland size (8); increased submandibular gland size (1); absent submandibular gland (7); abnormal submandibular duct morphology (4); abnormal submandibular gland development (7)

Genes whose perturbation gives this phenotype (13):
- Shh (sonic hedgehog signaling molecule): Shh<tm1Amc>/Shh<tm1Amc> PMID:15042696
- Rrm2b (ribonucleotide reductase M2 B (TP53 inducible)): Rrm2b<tm1Ynak>/Rrm2b<tm1Ynak> PMID:12858174
- Pax6 (paired box 6): Pax6<Sey-Neu>/Pax6<Sey-Neu> PMID:11731698
- Fas (Fas cell surface death receptor): Fas<lpr>/Fas<lpr> PMID:8163351
- Ccl21a (C-C motif chemokine ligand 21 (serine)): plt/plt PMID:16473829
- Gnptab (N-acetylglucosamine-1-phosphate transferase, alpha and beta subunits): Gnptab<Gt(OST97730)Lex>/Gnptab<Gt(OST97730)Lex> PMID:17962477
- Ccr7 (C-C motif chemokine receptor 7): Ccr7<tm1Rfor>/Ccr7<tm1Rfor> PMID:16473829
- E2f1 (E2F transcription factor 1): E2f1<tm1Njd>/E2f1<tm1Njd> PMID:8653789
- Ret (ret proto-oncogene): Ret<tm1Jmi>/Ret<tm1Jmi> PMID:11641220
- Sec23b (SEC23 homolog B, COPII coat complex component): Sec23b<Gt(AD0407)Wtsi>/Sec23b<Gt(AD0407)Wtsi> PMID:22745161
- Tfcp2l1 (transcription factor CP2-like 1): Tfcp2l1<tm1.1Sjt>/Tfcp2l1<tm1.1Sjt> PMID:17079272; Tfcp2l1<Gt(pLSABetageo)1Sjt>/Tfcp2l1<Gt(pLSABetageo)1Sjt> PMID:17079272
- htd: htd/htd
- Cftr (CF transmembrane conductance regulator): Cftr<tm1Unc>/Cftr<tm1Unc> PMID:1380723

Further genes annotated to more specific terms (15):
Btbd7, Ece1, Edn1, Ednra, Egfr, Fgf10, Fgfr2, Mmp14, Nfib, Pitx1, Prdm16, Satb2, Six1, Traf3ip2, Twsg1
